# GDP-mannose 4,6-dehydratase activity

Organism: Escherichia coli K-12
Source: Gene Ontology annotations
Aspect: molecular function
Evidence codes: IBA biological aspect of ancestor; IDA direct assay; IEA electronic annotation

Catalysis of the reaction: GDP-alpha-D-mannose = GDP-4-dehydro-6-deoxy-alpha-D-mannose + H2O.

Genes annotated directly (1):
- gmd (GDP-mannose 4,6-dehydratase): enables, IDA PMID:9257704; IEA; IBA

Identifier: GO:0008446
Parent terms: is a hydro-lyase activity
